# IGR-1

Organism: Homo sapiens
Source: Harmonizome dataset Sanger Dependency Map Cancer Cell Line Proteomics
Set type: cell line
Association: gene-cell line associations by differential expression of genes across cell lines
Measurement: protein expression by mass spectrometry

cell line derived from Melanoma Metastasis (Cell Model Passports, SIDM01060)

Higher abundance (97):
MTFP1, FAR1, SCARB1, POSTN, RAB32, CHCHD3, PPAN, COA7, CS, TMEM230, TRABD, CCSER2, CAAP1, STX7, MTX1, CLPX, SCO2, FAHD2A, TIMM50, EEA1, PTCD3, IDH3B, RAB27A, DDX54, NDUFS8,
ATOX1, CDK2, SLC1A4, SLC25A13, TOMM20, SLC25A4, GMPPA, SAMM50, CCDC51, RBM10, HTRA2, NDUFAF7, RBM28, CLCN7, SCO1, TIMMDC1, PRDM10, LONP1, MTX2, ACSL3, SLC25A6, STX8, ACAD10, CNP, AKAP17A,
MKKS, RAB7A, HADHB, IMMT, CMC1, NDUFAF4, TUFM, PLAA, TRMU, GCLC, ABCD1, PLGRKT, MRPS14, M6PR, MRPS31, VTI1B, NEDE, NDUFS2, AGK, SH3PXD2B, TIMM44, ADGRG1, ALDH4A1, RDH13, MLANA,
NDUFS3, UTP20, ACO2, VDAC1, AK3, SLC27A2, OGDH, NDUFAF3, NDUFS7, EARS2, APOO, TYRP1, OPA1, IDH3A, DPP3, MRPS26, PDCD11, SCAMP3, SLC35B2, MRPS5, FTSJ3, AFG3L2

Lower abundance (98):
- ALPK3 (alpha kinase 3)
- ANK3 (ankyrin 3)
- AP3M1 (adaptor related protein complex 3 subunit mu 1)
- ARIH1 (ariadne RBR E3 ubiquitin protein ligase 1)
- BANF1 (barrier to autointegration nuclear assembly factor 1)
- BCLAF1 (BCL2 associated transcription factor 1)
- BKGD (beta-keto-L-gulonate decarboxylase)
- CACUL1 (CDK2 associated cullin domain 1)
- CAPN1 (calpain 1)
- CASP7 (caspase 7)
- CDYL (chromodomain Y like)
- CETN2 (centrin 2)
- CHTF8 (chromosome transmission fidelity factor 8)
- CIP2A (cellular inhibitor of PP2A)
- COMMD6 (COMM domain containing 6)
- COPG1 (coat protein complex I subunit gamma 1)
- CYBB (cytochrome b-245 beta chain)
- DNAJC16 (DnaJ heat shock protein family (Hsp40) member C16)
- DSCC1 (DNA replication and sister chromatid cohesion 1)
- DUS2 (dihydrouridine synthase 2)
- EHD1 (EH domain containing 1)
- ENTPD1 (ectonucleoside triphosphate diphosphohydrolase 1)
- FBXO30 (F-box protein 30)
- GDI1 (GDP dissociation inhibitor 1)
- GMPPB (GDP-mannose pyrophosphorylase B)
- GSDMD (gasdermin D)
- GSTCD (glutathione S-transferase C-terminal domain containing)
- HEATR6 (HEAT repeat containing 6)
- HMGN1 (high mobility group nucleosome binding domain 1)
- HNRNPD (heterogeneous nuclear ribonucleoprotein D)
- HPS5 (HPS5 biogenesis of lysosomal organelles complex 2 subunit 2)
- HRAS (HRas proto-oncogene, GTPase)
- IFT88 (intraflagellar transport 88)
- KDM2A (lysine demethylase 2A)
- KIAA1143 (KIAA1143)
- KIDINS220 (kinase D interacting substrate 220)
- LCMT1 (leucine carboxyl methyltransferase 1)
- LMO7 (LIM domain 7)
- LOC105374608 (uncharacterized LOC105374608)
- MAN2A1 (mannosidase alpha class 2A member 1)
- MROH2B (maestro heat like repeat family member 2B)
- MTHFS (methenyltetrahydrofolate synthetase)
- NAA10 (N-alpha-acetyltransferase 10, NatA catalytic subunit)
- NCAPH2 (non-SMC condensin II complex subunit H2)
- NDC80 (NDC80 kinetochore complex component)
- NELFA (negative elongation factor complex member A)
- NELFB (negative elongation factor complex member B)
- NHERF2 (NHERF family PDZ scaffold protein 2)
- NT5C3B (5'-nucleotidase, cytosolic IIIB)
- NUP210 (nucleoporin 210)
- OXCT1 (3-oxoacid CoA-transferase 1)
- P3H4 (prolyl 3-hydroxylase family member 4 (inactive))
- PAAF1 (proteasomal ATPase associated factor 1)
- PACS1 (phosphofurin acidic cluster sorting protein 1)
- PAWR (pro-apoptotic WT1 regulator)
- PDLIM1 (PDZ and LIM domain 1)
- PFDN4 (prefoldin subunit 4)
- PHF6 (PHD finger protein 6)
- PI4K2B (phosphatidylinositol 4-kinase type 2 beta)
- PI4KA (phosphatidylinositol 4-kinase alpha)
- PIP4K2B (phosphatidylinositol-5-phosphate 4-kinase type 2 beta)
- PLD2 (phospholipase D2)
- POU2F1 (POU class 2 homeobox 1)
- PPP1CA (protein phosphatase 1 catalytic subunit alpha)
- PPP4C (protein phosphatase 4 catalytic subunit)
- PROSER2 (proline and serine rich 2)
- PSMD10 (proteasome 26S subunit, non-ATPase 10)
- PWWP2A (PWWP domain containing 2A)
- RAD51C (RAD51 paralog C)
- RALGAPB (Ral GTPase activating protein non-catalytic subunit beta)
- RNASEH2A (ribonuclease H2 subunit A)
- RNASEL (ribonuclease L)
- RNF181 (ring finger protein 181)
- RNF220 (ring finger protein 220)
- ROCK1 (Rho associated coiled-coil containing protein kinase 1)
- RPE (ribulose-5-phosphate-3-epimerase)
- RRM1 (ribonucleotide reductase catalytic subunit M1)
- RTF1 (RTF1 homolog, Paf1/RNA polymerase II complex component)
- SEPHS1 (selenophosphate synthetase 1)
- SH3BGRL (SH3 domain binding glutamate rich protein like)
- SLC4A1AP (solute carrier family 4 member 1 adaptor protein)
- SMPDL3B (sphingomyelin phosphodiesterase acid like 3B)
- SQLE (squalene epoxidase)
- SRPK1 (SRSF protein kinase 1)
- STK38 (serine/threonine kinase 38)
- SURF4 (surfeit 4)
- TBCD (tubulin folding cofactor D)
- TBCE (tubulin folding cofactor E)
- TENM3 (teneurin transmembrane protein 3)
- TERF2IP (TERF2 interacting protein)
- TES (testin LIM domain protein)
- TPRKB (TP53RK binding protein)
- UBQLN2 (ubiquilin 2)
- UCK2 (uridine-cytidine kinase 2)
- WDR81 (WD repeat domain 81)
- XPO6 (exportin 6)
- XYLB (xylulokinase)
- ZBED1 (zinc finger BED-type containing 1)

Link: https://cellmodelpassports.sanger.ac.uk/passports/SIDM01060
